microRNA set: GO0005176 erbb 2 class receptor binding
Species: Homo sapiens
Database: miEAA, miRWalk GO mature

microRNAs (13):
hsa-miR-124-3p, hsa-miR-141-3p, hsa-miR-150-5p, hsa-miR-155-5p, hsa-miR-200a-3p, hsa-miR-200b-3p, hsa-miR-200c-3p, hsa-miR-26b-5p, hsa-miR-32-5p, hsa-miR-335-5p, hsa-miR-33a-5p, hsa-miR-429, hsa-miR-877-3p
